regulation of corticosterone secretion (GO:2000852)
Homo sapiens, miEAA, GO Annotations indirect mature

microRNAs (2):
- hsa-miR-335-5p
- hsa-miR-488-3p
